Organism: Mus musculus
Source: Mouse Genome Informatics, Mammalian Phenotype annotations of single-gene genotypes

Genes whose perturbation gives this phenotype (2):
- Rb1 (RB transcriptional corepressor 1): Rb1<tm1Brd>/Rb1<+> PMID:12234974; Rb1<tm1Tyj>/Rb1<+> PMID:17893233
- Men1 (multiple endocrine neoplasia 1): Men1<tm1.1Ctre>/Men1<+> PMID:17893233; Men1<tm1Zqw>/Men1<+> PMID:12819299; Men1<tm1Rvt>/Men1<+> PMID:19620250

Further genes annotated to more specific terms (2):
- Foxo3 (forkhead box O3)
- Aip (aryl-hydrocarbon receptor-interacting protein)

Phenotype: increased pituitary adenohypophysis tumor incidence
greater than the expected number of neoplasms in the anterior part of the pituitary that secretes a variety of hormones, occurring in a specific population in a given time period
Identifier: MP:0010350
Synonyms: increased pituitary adenohypophysis tumour incidence; increased pituitary anterior lobe tumor incidence; increased pituitary anterior lobe tumour incidence
Parent terms: is a increased pituitary gland tumor incidence
Child terms with annotated genes: increased prolactinoma incidence (3)
